Set: Congenitally corrected transposition of the great arteries
Species: Homo sapiens
Database: Enrichr library Rare Diseases AutoRIF ARCHS4 Predictions
Set type: genes associated with a disease
Resource: https://amp.pharm.mssm.edu/geneshot/

Genes (200):
LRP5, C1orf115, CAPNS1, LSR, SERINC2, NDST1, TMEM176A, ARHGEF16, NCLN, OTC, FGFR4, RUSF1, CPB2, BCAR1, ITIH1, ALDH4A1, SCAF1, APOC3, VARS1, PCK2, HGFAC, HYOU1, GNA11, HGD, TRIM28,
ACTN4, AMBP, SLC38A10, SMG5, NACC1, SLC27A4, UGT1A4, SERPINA1, NFE2L1, GANAB, AKT1S1, CARM1, NR1H4, SLC22A7, NR1I2, NAGLU, PCK1, MTTP, HP, FGA, PRAP1, SLC4A2, SERPINF2, BSG, FGL1,
MOGAT2, U2AF2, INF2, CDC42BPB, CLUH, CEP170B, TF, PCYT2, USP5, APOA5, ITIH4, TRAF7, SLC39A5, MBL2, TMEM214, KIAA2013, EIF4G1, F11, P4HB, ASGR2, AHCY, IRAK1, ALDOB, COPG1, NELFB,
SLC2A2, SLC38A3, SLC39A7, MYO1C, ORM2, EPHX1, SEPHS2, SLC22A1, KHK, TJP2, TMBIM1, SEC16B, PC, ACADVL, NUCB1, ZDHHC5, CYP4F2, MST1, CD151, ANG, MTND4P20, F12, PROC, C3, MOGS,
CLPTM1, SLC28A1, INTS1, UROC1, VTN, SLC39A14, TBC1D9B, SLC12A4, LSS, ISOC2, ACLY, PAH, UGT2B7, SLC25A10, FGB, SLC25A1, EPS8L2, HDLBP, LRRC59, HPR, ACSS2, NECTIN2, POR, ESRRA, APH1A,
HPX, F2, ALB, NOP9, NOMO1, ITIH3, PLG, HPN, SLC5A9, GJB1, GC, MLXIPL, AGXT, LASP1, HAO1, TMED9, AKR7A3, RAB17, CREB3L3, A1CF, CYP4A11, MAN1B1, CES2, SURF4, PDIA4,
PTPA, APOH, SDF4, PRODH2, TST, CERS2, FTCD, ERGIC1, BOK, ERF, MAT1A, RETSAT, DPYS, HNF4A, GLYCTK, NOMO2, TMEM63B, C4A, CYP4F12, APOC1, PLCB3, C8B, GLUD1, CYP2C9, CYP2D6,
ADH6, G6PC1, ABCG8, SEMA4G, C8A, SELENOP, F7, APOC4-APOC2, MGAT4B, TAOK2, GIPC1, SPR, ATRN, LGALS3BP, ACY1, RRBP1, TMEM82, ACOX2, CAPN1, CYP2C8, CFB, TMEM37, DHCR7, VAV2, SEC61A1
